# N-acetylglucosamine transmembrane transporter activity

Organism: Sus scrofa
Source: Gene Ontology annotations
Aspect: molecular function
Evidence codes: IEA electronic annotation

Enables the transfer of N-acetylglucosamine from one side of a membrane to the other. The D isomer of N-acetylglucosamine is a common structural unit of glycoproteins in plants, bacteria and animals; it is often the terminal sugar of an oligosaccharide group of a glycoprotein.

Genes annotated directly (1):
- UNC93A (unc-93 homolog A): enables, IEA

Identifier: GO:0015572
Synonyms: D-GlcNAc transmembrane transporter activity; N-acetyl-D-glucosamine transmembrane transporter activity; N-acetylchitosamine transmembrane transporter activity
Parent terms: is a carbohydrate derivative transmembrane transporter activity
